# decreased protein localization to actomyosin contractile ring during mitotic anaphase

Organism: Schizosaccharomyces pombe
Source: PomBase single-locus phenotype annotations

A cell phenotype observed in the vegetative growth phase of the life cycle in which the localization of a protein to the actomyosin contractile ring is decreased during anaphase of mitosis.

Genes whose perturbation gives this phenotype (4):
- pxl1 (paxillin-like protein Pxl1): pxl1-P18A+AxxA6 (amino_acid_mutation, Not assayed or wild type, microscopy) PMID:35108037; pxl1-P18A (amino_acid_mutation, Not assayed or wild type, microscopy) PMID:35108037
- arp3 (ARP2/3 actin-organizing complex actin-related protein subunit Arp3): arp3-c1 (amino_acid_mutation, Not assayed or wild type, microscopy) PMID:30709916
- cdc12 (cytokinetic formin Cdc12): cdc12delta503 (partial_amino_acid_deletion, Not assayed or wild type, microscopy) PMID:30709916
- clp1 (Cdc14 family protein phosphatase Clp1): clp1-6A-b (amino_acid_mutation, Not assayed or wild type, microscopy) PMID:18951025

Identifier: FYPO:0004470
Synonyms: decreased protein localisation to actomyosin contractile ring during mitotic anaphase; decreased protein localization to actomyosin contractile ring during anaphase during vegetative growth; decreased protein localization to actomyosin contractile ring during anaphase of mitosis; decreased protein localization to actomyosin contractile ring involved in mitotic cytokinesis during mitotic anaphase; decreased protein localization to cytokinetic contractile ring during mitotic anaphase; decreased protein localization to mitotic contractile ring during mitotic anaphase
Parent terms: is a decreased protein localization to actomyosin contractile ring during mitosis
